Gene set: U-178MG
Species: Homo sapiens
Database: Enrichr library DepMap WG CRISPR Screens Broad CellLines 2019
Set type: genes whose CRISPR knockout reduces the fitness of a cancer cell line
Resource: https://depmap.org/

Genes (350):
ABCB10, ABT1, ACACA, ACD, ACSL3, ADAR, AKAP7, ALKBH7, ANKRD31, ANKRD54, AP1G2, ARID1A, ARMC5, ARPC2, ASH2L, ATF6B, ATMIN, ATOSB, ATP5MC1, ATP5MG, AUP1, B3GNT3, B3GNT4, BCAN, BET1,
BHLHA15, BICD2, BICDL2, BLOC1S6, BPTF, BRAT1, C16orf86, C19orf25, C1orf162, C2CD4D, CA5A, CAPS, CARD6, CARM1, CBLN2, CCDC137, CCND3, CCP110, CD1D, CDH5, CDK12, CDK4, CDK5RAP3, CENPL, CENPP,
CENPU, CEP152, CEP55, CEP68, CEP97, CGGBP1, CHLSN, CHRNG, CHST10, CILP2, CIT, CLDN19, CLK2, CLPS, CMIP, CNDP1, CNTN2, CNTNAP1, COG6, COL7A1, COL9A1, COP1, COQ6, CRACDL, CRYGS,
CSDE1, CWC25, CYB5R4, CYFIP1, CYP1A2, DAZAP1, DCAKD, DDI2, DDRGK1, DDX19B, DHX38, DIDO1, DIPK1B, DLG5, DNMT1, DPF1, DPH1, DPPA2, DPY30, ECT2L, EFR3A, EFR3B, EHMT1, EIF4EBP1, ELAVL1,
EML2-AS1, EPHA5, ERCC4, ESCO2, FAAP20, FAM162B, FAM186B, FBXL14, FBXW11, FDX1, FEM1A, FFAR2, FGFR1, FH, FKBP8, FMO1, FOXL2, FOXRED1, GCNT2, GEMIN2, GPI, GPX2, GRHPR, GSC2, GUCA2A,
H1-4, H2AC7, H2BC21, HABP4, HES6, HEXIM2, HNRNPA0, HNRNPA2B1, HOXB9, HPS3, IGFBP3, IL17D, IMPA2, IMPDH1, INPP5K, IPPK, IRF2BP1, IRX3, JUN, JUND, KCNK12, KDSR, KHDC4, KHDRBS1, KIF18B,
KIF20B, KLF1, KLF7, KMT2B, KPNA6, KREMEN2, KRTAP9-2, LARP1, LCE1E, LCMT1, LCN10, LIMS1, LIN54, LINC02875, LPAR2, LRFN4, LRIT1, LTB4R2, LURAP1, MAD2L1BP, MAP1S, MAP3K11, MARCHF7, MARCHF9, MBD2,
MCRS1, MDP1, MEX3A, MGA, MIMS1, MMACHC, MOGS, MOK, MRPL1, MRPL24, MVB12A, MYL4, NAB2, NAP1L4, NDUFA3, NDUFA5, NDUFS3, NEK1, NGLY1, NGRN, NIPA2, NIPSNAP3B, NPFFR1, NRBF2, NSFL1C,
NSRP1, NTHL1, NUDT22, NUFIP1, NXT1, OR4N2, OR7G3, OS9, OSBP, OTX1, P3H4, PABIR1, PAGR1, PALB2, PAXIP1, PCDHAC1, PEX10, PEX6, PGPEP1, PIEZO1, PIGS, PIGX, PITPNM1, PLA1A, PNPLA7,
POC1A, POLR1G, PRAMEF17, PRMT7, PROCA1, PRPF39, PRRX2, PRUNE1, PSMD9, PUM1, RAB4A, RAC3, RAD23B, RANBP10, RBM15, RBM23, RBM33, RBM34, RBM4, RBP3, RELL1, RFX1, RHOV, RILPL2, RMND5A,
RNASEH1, RNF115, RNF31, RPIA, RPL22L1, RPUSD3, RRAGA, RTKN, SCFD2, SDC3, SELENOW, SERINC2, SET, SETD5, SFR1, SFXN4, SH3PXD2A, SH3RF2, SHFL, SLC1A5, SLC25A52, SLC26A11, SLC35G6, SLX4, SNAI2,
SNRPB2, SOHLH1, SP2, SPACA9, SPATA13, SPEM1, SPG21, SPOCD1, SPOPL, SREBF1, SREK1, SRI, SRSF5, STIP1, STN1, STPG2, STXBP1, TBC1D20, TBP, TEAD4, THEMIS2, TLCD3B, TLX1, TM7SF2, TMEM127,
TMEM38A, TMEM82, TOX4, TPM4, TRA2A, TRAF2, TREML2, TRIP12, TRIR, TRPV2, TSSK4, TUBB4A, TUBD1, TULP1, UBE2C, UBE2S, UBE2V2, UBIAD1, UFC1, UFSP2, UGT1A6, ULBP3, UPF3A, USE1, USH1G,
USP19, UTP6, VCL, VOPP1, VPS37B, VPS37C, WBP1L, WDR83, WDR83OS, WDR89, XRCC1, YBX3, ZBTB12, ZBTB48, ZBTB7A, ZBTB7B, ZFP36L1, ZNF24, ZNF335, ZNF367, ZNF593, ZNF622, ZNF638, ZNF793, ZNF816
